# response to pheromone (GO:0019236)

Organism: Caenorhabditis elegans
Source: WormEnrichr library Coexpression Predicted GO Biological Process 2018
Set type: genes predicted for the term from their co-expression with genes already linked to it

Genes (172):
daf-5, slo-2, mdl-1, cab-1, saeg-1, jun-1, mgl-2, mec-4, glr-1, unc-36, tyra-3, dyn-1, marc-5, npr-18, ace-2, flp-1, flp-13, tig-2, glc-3, tbc-18, pept-3, slo-1, lgc-26, jnk-1, flp-12,
pdfr-1, cha-1, gcy-8, lin-14, gpa-3, lite-1, unc-80, snf-3, acy-2, cmk-1, unc-14, kcc-2, unc-79, abts-3, npr-16, unc-53, dop-5, gcy-18, mec-1, acox-3, flp-18, cpna-5, syd-1, tax-6, lgc-36,
rbf-1, mec-7, sbt-1, camt-1, acy-3, mps-1, cat-1, acox-1.1, unc-18, kin-2, egl-21, ins-3, olrn-1, ckr-2, unc-58, mec-9, kvs-1, pde-4, mrp-1, flp-7, nlg-1, ctl-2, unc-43, R07E3.1, hif-1,
irk-1, unc-13, mec-12, vha-20, acr-12, plc-1, avr-15, F26E4.3, daf-7, trk-1, lim-4, got-1.2, aat-5, unc-25, twk-17, mec-10, glr-5, mec-17, ida-1, rab-3, nep-2, ift-139, pde-1, gbb-2, F43C9.2,
mec-18, unc-2, deg-3, gsa-1, tpa-1, lgc-38, F10E7.9, nlp-14, bar-1, gpcp-1, gbb-1, kin-1, ptl-1, snt-4, unc-49, unc-104, lgc-58, cka-2, unc-103, exc-7, tbc-16, lgc-4, ncr-1, hlh-30, egl-8,
lgc-57, capa-1, tag-180, sra-12, soc-2, dop-2, ser-2, gar-2, lgc-56, lin-2, F21D12.3, unc-10, tom-1, unc-41, unc-7, dlk-1, gpd-2, lgc-39, dop-3, lin-18, ncx-4, qui-1, cup-4, egl-44, aldo-1,
flp-9, nlp-1, kin-29, ceh-18, dop-1, gcy-32, cdka-1, unc-9, daf-37, scd-2, twnk-1, gar-1, cal-4, pde-6, npr-28, twk-43, madd-4, acr-2, unc-64, tmc-1, aex-3, nkb-3
